# core TFIIH complex portion of holo TFIIH complex (GO:0000438)

Organism: Mus musculus
Source: miEAA, GO Annotations indirect mature

microRNAs (19):
mmu-miR-466f-3p, mmu-miR-466d-5p, mmu-miR-466i-3p, mmu-miR-467f, mmu-miR-1187, mmu-miR-466l-5p, mmu-miR-511-3p, mmu-miR-362-3p, mmu-miR-669b-5p, mmu-miR-17-5p, mmu-miR-466i-5p, mmu-miR-1198-5p, mmu-miR-466a-5p, mmu-miR-1194, mmu-miR-329-3p, mmu-miR-466k, mmu-miR-466e-5p, mmu-miR-5101, mmu-miR-466p-5p
